chemical compound accumulation: increased (2-hydroxyhexadecanoic acid)
Saccharomyces cerevisiae S288C, Saccharomyces Genome Database phenotype annotations

Parent terms: is a chemical compound accumulation: increased

Genes whose perturbation gives this phenotype (1):
- MPO1 (2-hydroxy-palmitic acid dioxygenase MPO1): null, systematic mutation set PMID:25345524
